5'-(N(7)-methylguanosine 5'-triphospho)-[mRNA] hydrolase activity
Homo sapiens, Gene Ontology annotations

Catalysis of the reaction: a 5'-end (N7-methyl 5'-triphosphoguanosine)-ribonucleoside in mRNA + H2O = a 5'-end phospho-ribonucleoside in mRNA + N7-methyl-GDP + H+.

Identifier: GO:0140933
Synonyms: m(7)GpppN-mRNA hydrolase activity
Parent terms: is a pyrophosphatase activity
Aspect: molecular function
Evidence codes: EXP inferred from experiment; IBA biological aspect of ancestor; IDA direct assay; IEA electronic annotation; ISS sequence or structural similarity; NAS non-traceable author statement

Genes annotated directly (6):
- NUDT16 (nudix hydrolase 16): enables, IDA PMID:15053875; IDA PMID:17567574; IDA PMID:18820299; IDA PMID:21070968; 2 more
- DCP1B (decapping mRNA 1B): enables, IEA; ISS
- DCP1A (decapping mRNA 1A): enables, EXP PMID:12417715; IEA
- DCP2 (decapping mRNA 2): enables, EXP PMID:12486012; EXP PMID:12923261; IDA PMID:21070968; IDA PMID:28002401; 2 more
- NUDT17 (nudix hydrolase 17): enables, IEA; ISS
- NUDT3 (nudix hydrolase 3): enables, IDA PMID:32727897; IEA

Shown not to apply (5):
- NUDT1 (nudix hydrolase 1): enables, ISS
- NUDT5 (nudix hydrolase 5): enables, ISS
- NUDT4 (nudix hydrolase 4): enables, ISS
- NUDT7 (nudix hydrolase 7): enables, ISS
- NUDT16L1 (nudix hydrolase 16 like 1): enables, IDA PMID:18820299; IDA PMID:21070968; ISS

Complexes and other annotated entities (2):
- RNA decapping and exonuclease complex, DCP1A variant: enables, NAS PMID:24510189
- RNA decapping and exonuclease complex, DCP1B variant: enables, NAS PMID:24510189
